Gene list: PMC7595190-41598 2020 75453 MOESM6 ESM.xlsx-MLL EFS Groups DEGs-Symbol KMT2A
Species: Homo sapiens
Database: Enrichr library Rummagene transcription factors
Study: PMC7595190
Set type: gene sets mined from supplementary tables of open-access papers
Resource: https://rummagene.com/

Genes (236):
AADAT, ABHD16B, AGAP1, AHR, ALOX15B, ANGPT1, ANKUB1, ANO1, APOBEC2, ARHGAP22, ARL8B, ASB14, ATP2C2, BCAT1, BCL2L11, BCL6, BICDL2, BMERB1, BRICD5, C1QTNF4, C2CD4D, C5AR1, CASKIN2, CCDC30, CCR10,
CCR5, CD80, CDC42EP1, CDK17, CEACAM1, CEACAM21, CEACAM5, CEACAM6, CEACAM7, CHI3L1, CHRND, CHRNG, CLEC9A, COL1A1, COL3A1, CRISP3, CRY2, CSF1, CSRNP1, CXCR4, DENND2C, DKKL1, DLX2, DNAH11, DNAJC28,
DNAJC5B, DNASE1, DOC2A, DTX1, DUOX1, DUOXA1, DUSP4, DUSP5, DUSP8, DZIP1, ECRG4, ECT2L, EDARADD, EGR2, EPX, ERG, ERRFI1, FANCD2OS, FCGR3A, FCGR3B, FGF2, FGF7, GAB2, GAB4, GCNT7,
GDF9, GLUD1, GLUD2, GPR135, GPR183, GRB10, GUCY1A1, GUCY1B1, GZF1, HIC1, HMGA2, HMX3, HS3ST4, IFI27, IFI27L1, IFI27L2, IGFBP3, IL10, IL1R1, IL34, ILDR2, IRX5, JAKMIP2, KBTBD8, KCNA6,
KCNJ13, KCNK9, KIRREL3, KRT17, LCN6, LIF, LITAF, LONRF1, LOXHD1, LRRC32, LRRC8E, LTF, LVRN, LZTS3, MAFF, MCAM, MDFIC, MEIOC, MISFA, MOSMO, MOV10L1, MSLN, MUC20, MX1, MX2,
N4BP3, NDN, NFKBIE, NID1, NLRP3, NOCT, NR4A1, NUAK1, OPN1SW, OSGIN2, OTOF, PDE6B, PER1, PGAM2, PGLYRP1, PI4K2A, PKIB, PLAC8L1, PLEKHH3, POLR1G, POLR3H, PP2D1, PPP1R16B, PPP1R9A, PPP3R1,
PRG2, PRG3, PRODH, PRR32, PSG1, PSG3, PSG4, PSG6, PSG7, PSG8, PSG9, PTGDR2, PTGER4, PTPRJ, PTX3, RAPGEF1, RARA, RARG, REG4, RELL1, RFPL1, RFPL2, RFPL3, RFPL4A, RFPL4AL1,
ROPN1L, RTN1, SACK1F, SATL1, SERPINB10, SERPINB2, SERTAD2, SESN1, SESN2, SIRAL1, SLC10A1, SLC25A25, SLC2A1, SLC44A2, SLC6A13, SLC6A8, SLC9A7, SMIM5, SMURF1, SNN, SNX32, SOCS1, SOX13, SPDYE4, SREBF1,
SSPN, STX1A, SYDE2, SYPL2, TCAF2, TCAF2C, TCF4, TENT5A, TICAM1, TICAM2, TLR8, TM6SF1, TMED7, TMED7-TICAM2, TMEM221, TNFRSF13C, TNFSF9, TPSAB1, TPSB2, TRIB1, TSLP, TUBB3, TUFT1, TUSC1, UCN,
ULBP1, ULBP2, ULBP3, VASH2, VSTM2L, VWA1, WT1, XRRA1, ZC3H12C, ZNF382, ZNF880
